cellular response to sodium arsenite (GO:1903936)
Homo sapiens, miEAA, GO Annotations indirect mature

microRNAs (177):
hsa-miR-548ap-3p, hsa-miR-6842-3p, hsa-miR-6737-3p, hsa-miR-575, hsa-miR-6799-3p, hsa-miR-2113, hsa-miR-8077, hsa-miR-3173-5p, hsa-miR-3922-5p, hsa-miR-218-5p, hsa-miR-6505-5p, hsa-miR-6764-3p, hsa-miR-548z, hsa-miR-466, hsa-miR-518c-5p, hsa-miR-4731-5p, hsa-miR-4444, hsa-miR-548d-3p, hsa-miR-4762-5p, hsa-miR-3064-5p, hsa-miR-6754-3p, hsa-let-7c-5p, hsa-miR-1267, hsa-miR-548bb-3p, hsa-miR-497-5p,
hsa-miR-7158-3p, hsa-miR-330-5p, hsa-miR-3137, hsa-miR-125b-2-3p, hsa-miR-615-3p, hsa-miR-577, hsa-miR-6814-5p, hsa-miR-155-5p, hsa-miR-6844, hsa-miR-4719, hsa-miR-4761-5p, hsa-miR-664a-5p, hsa-miR-3134, hsa-miR-326, hsa-miR-496, hsa-miR-5703, hsa-miR-6824-3p, hsa-miR-6752-3p, hsa-miR-942-5p, hsa-miR-367-5p, hsa-miR-6837-3p, hsa-miR-3689e, hsa-miR-22-5p, hsa-miR-548as-3p, hsa-miR-4525,
hsa-miR-6868-5p, hsa-miR-7111-3p, hsa-miR-324-5p, hsa-miR-5693, hsa-miR-339-5p, hsa-miR-3689f, hsa-miR-15b-5p, hsa-miR-4641, hsa-miR-548ac, hsa-miR-4524a-5p, hsa-miR-3191-5p, hsa-miR-5010-5p, hsa-miR-4735-3p, hsa-miR-26b-5p, hsa-miR-150-5p, hsa-miR-5008-3p, hsa-miR-183-3p, hsa-miR-660-5p, hsa-miR-18b-5p, hsa-miR-4778-3p, hsa-miR-613, hsa-miR-221-5p, hsa-miR-490-5p, hsa-miR-5187-5p, hsa-miR-6893-3p,
hsa-miR-760, hsa-miR-4457, hsa-miR-4284, hsa-miR-8057, hsa-miR-1910-5p, hsa-miR-219b-3p, hsa-miR-3689b-5p, hsa-miR-548h-3p, hsa-miR-6773-3p, hsa-miR-96-5p, hsa-miR-194-5p, hsa-miR-6845-3p, hsa-miR-25-3p, hsa-miR-513b-5p, hsa-miR-323a-3p, hsa-miR-8073, hsa-miR-197-3p, hsa-miR-548t-3p, hsa-miR-1260b, hsa-miR-9-5p, hsa-miR-6727-3p, hsa-miR-3183, hsa-miR-21-5p, hsa-miR-370-3p, hsa-miR-129-5p,
hsa-miR-222-3p, hsa-miR-4682, hsa-miR-30a-5p, hsa-miR-15a-5p, hsa-miR-1291, hsa-miR-3674, hsa-miR-4794, hsa-miR-335-5p, hsa-miR-6775-3p, hsa-miR-3194-5p, hsa-miR-548m, hsa-miR-4279, hsa-miR-4524b-5p, hsa-miR-4330, hsa-miR-4747-3p, hsa-miR-195-5p, hsa-miR-4534, hsa-miR-548at-3p, hsa-miR-186-5p, hsa-miR-548ay-3p, hsa-miR-3691-5p, hsa-miR-6778-3p, hsa-miR-4723-3p, hsa-miR-4690-3p, hsa-miR-24-3p,
hsa-miR-4753-5p, hsa-miR-3689a-5p, hsa-miR-646, hsa-miR-649, hsa-miR-5589-5p, hsa-miR-4643, hsa-miR-4722-3p, hsa-miR-1296-5p, hsa-miR-4434, hsa-miR-4531, hsa-miR-670-5p, hsa-miR-6798-5p, hsa-miR-219a-2-3p, hsa-miR-18a-5p, hsa-miR-484, hsa-miR-636, hsa-miR-5685, hsa-miR-5585-5p, hsa-miR-424-5p, hsa-miR-16-5p, hsa-miR-6504-5p, hsa-miR-4773, hsa-miR-6838-5p, hsa-miR-1976, hsa-miR-8082,
hsa-miR-206, hsa-miR-668-3p, hsa-miR-548aa, hsa-miR-4789-3p, hsa-miR-6769b-3p, hsa-miR-4452, hsa-miR-6887-5p, hsa-miR-1179, hsa-miR-4715-3p, hsa-miR-3169, hsa-miR-4676-5p, hsa-miR-1229-3p, hsa-miR-19b-3p, hsa-miR-1-3p, hsa-miR-412-3p, hsa-miR-6795-5p, hsa-miR-149-5p, hsa-miR-503-5p, hsa-miR-4477a, hsa-miR-203b-3p, hsa-miR-6822-3p, hsa-miR-8070, hsa-miR-6858-3p, hsa-miR-7157-3p, hsa-miR-4516,
hsa-miR-647, hsa-miR-3613-5p
